microRNA set: protein ufmylation
Species: Homo sapiens
Database: miEAA, miRPathDB GO Biological process mature

microRNAs (1):
- hsa-miR-155-5p
